male gamete generation
Gallus gallus, Gene Ontology annotations

Generation of the male gamete; specialised haploid cells produced by meiosis and along with a female gamete takes part in sexual reproduction.

Identifier: GO:0048232
Parent terms: is a gamete generation
Child terms with annotated genes: male meiotic nuclear division (15); spermatogenesis (151)
Aspect: biological process
Evidence codes: IEA electronic annotation

Genes annotated directly (1):
- MCM8 (minichromosome maintenance 8 homologous recombination repair factor): involved in, IEA

Further genes annotated to more specific terms (157):
TSSK3, SNRPA1, RSPH1, CFAP20, RFX2, ADGB, A0A8V0XLS7, CCDC34, IFT81, SEC23IP, TSSK6, KDM2B, CFAP58, A0A8V1ADX9, ZPBP2, SYCP3, JAG2, HORMAD1, DNAH1, SPEF2, PAFAH1B2, BCL6, P15340, A0A8V0X2W5, NAIF1,
TTC12, TTLL1, CFTR, RBX1, CHD5, PUM1, TSSK6L, LOC121106513, MYCBPAP, SOX30, YTHDC2, MAEL, PLN, DHX36, FBXO47, YY2, PYGO1, CFAP43, ZC3H14, DNAH3, ADGRG2, NPR2, SPACA1, TESMIN, KIT,
REC114, CEP131, MEIOC, TRIP13, HERC4, TPGS1, TTLL5, RNF8, TDRD5, C1HXORF59, DNALI1, LOC422895, CLOCK, CFAP65, A0A3Q2UBU5, METTL14, SLC26A3, SPAG17, SLC9A8, HERPUD2, TMEM203, KATNAL1, HSF5, TDRD7, ASZ1,
PIWIL1, DRC7, NME5, IFTAP, TDRP, HSPB11, TDRD9, LOC425470, CFAP206, DZIP1, CFAP97D1, MYCBP, NICOL1, LRRC46, CFAP54, CUL4A, YTHDF2, ALKBH5, RACGAP1, A0A8V0Z9W4, SPMIP7, CRTAP, ARMC2, TEX14, CFAP44,
TCFL5, DMC1, LRGUK, SLC19A2, VPS13B, DNAH12, ABHD2, MEI4, CDYL, MNS1, ZPBP1, HSF2BP, SPATA6, SPATA16, MEIKIN, LGR4, CFAP61, LOC121107539, PLD6, STRA8, ZDHHC5, MOV10L1, LOC769510, PDCL2, CCDC146,
XRN2, FIGNL1, ZMYND12, IFT20, SYCE3, SASS6, FXR1, AGFG1, A0A8V0ZSY5, RSBN1, PNLDC1, AR, M1AP, MEA1, VPS54, IFT27, CEP57, HSPA2, TDRD1, MFSD14A, TDRKH, TEX11, ACRBP, CCDC42, RBM46,
RHBDD1, MAATS1, IQCG, LRRC8A, FKBP6, MEIG1, CCDC28A
